Drug targets in DrugBank (Homo sapiens), drug, status and target genes

[N-(BENZYLOXYCARBONYL)AMINO](4-AMIDINOPHENYL)METHANE-PHOSPHONATE (experimental): PRSS1
[N-[N-(4-Methoxy-2,3,6-trimethylphenylsulfonyl)-L-aspartyl]-D-(4-amidino-phenylalanyl)]-piperidine (experimental): PRSS1
bis(5-amidino-benzimidazolyl)methanone zinc (experimental): PRSS1
diethyl [(1R)-1,5-diaminopentyl]boronate (experimental): PRSS1
3-Phenylpropylamine (experimental): PRSS2, PRSS1
Benzylamine (experimental): PRSS2, PRSS1
Monoisopropylphosphorylserine (experimental): PRSS2, PRSS1, ACHE
O-Benzylsulfonyl-Serine (experimental): PRSS2
Phosphorylisopropane (experimental): PRSS2, PRSS1, CTRB1
1,3,2-Dioxaborolan-2-Ol (experimental): PRSS3
4-(1,3,2-Dioxaborolan-2-Yloxy)Butan-1-Aminium (experimental): PRSS3
4-(Hydroxymethyl)Benzamidine (experimental): PRSS3
4-Hydroxybutan-1-Aminium (experimental): PRSS3
Diamino-N-[3-(1,3,2-dioxaborolan-2-yloxy)propyl]methaniminium (experimental): PRSS3
Guanidine-3-propanol (experimental): PRSS3
[4-(1,3,2-Dioxaborolan-2-Yloxy)Methyl]Benzamidine (experimental): PRSS3
1-[4-(hydroxymethyl)phenyl]guanidine (experimental): PRSS8
Di-Stearoyl-3-Sn-Phosphatidylethanolamine (experimental): PSAP
MK-4721 (status not stated): PSCA
Avagacestat (status not stated): PSEN1, APH1A, PSENEN, NCSTN, APH1B
Begacestat (status not stated): PSEN1, APH1A, PSENEN, NCSTN, APH1B
E-2012 (status not stated): PSEN1, APH1A, PSENEN, NCSTN, APH1B
Esflurbiprofen (status not stated): PSEN1, PSEN2, PTGS2, APH1A, PTGS1, PSENEN, NCSTN, APH1B
GSI-136 (status not stated): PSEN1, APH1A, PSENEN, NCSTN, APH1B
Itanapraced (status not stated): PSEN1, APH1A, PSENEN, NCSTN, APH1B
MK-0752 (status not stated): PSEN1, APH1A, PSENEN, NCSTN, APH1B
Nirogacestat (approved): PSEN1, PSEN2, APH1A, PSENEN, NCSTN, APH1B
RG-4733 (status not stated): PSEN1, APH1A, PSENEN, NCSTN, APH1B
Semagacestat (status not stated): PSEN1, APH1A, PSENEN, NCSTN, APH1B
Tarenflurbil (status not stated): PSEN1, PSEN2, APH1A, PSENEN, NCSTN, IKBKG, APH1B
acetylleucyl-leucyl-norleucinal (experimental): PSMA7
(3AR,6R,6AS)-6-((S)-((S)-CYCLOHEX-2-ENYL)(HYDROXY)METHYL)-6A-METHYL-4-OXO-HEXAHYDRO-2H-FURO[3,2-C]PYRROLE-6-CARBALDEHYDE (experimental): PSMB5, PSMA5, PSMB6, PSMA6, PSMB7, PSMB4, PSMA3, PSMA4, PSMB2, PSMA1, PSMA2, PSMB3, PSMA7, PSMB1
Bortezomib (approved): PSMB5, PRSS1, PSMB1
Carfilzomib (approved): PSMB5, PSMB1, PSMB8, PSMB2, PSMB10, PSMB9
Ixazomib (approved): PSMB5
3-Phosphono-D-alanine (experimental): PSPH
Dersalazine (status not stated): PTAFR
Etizolam (experimental): PTAFR, GABRA1
Platelet Activating Factor (experimental): PTAFR, GM2A
Rupatadine (approved): PTAFR, HRH1
